B cell - Lymph Node
Homo sapiens, Enrichr library HuBMAP ASCTplusB augmented 2022

Set type: marker genes of a cell type
Resource: https://hubmapconsortium.github.io/ccf-asct-reporter/

Genes (101):
- TNFRSF17 (TNF receptor superfamily member 17)
- PRAMENP (PRAME N-terminal like, pseudogene)
- CD19 (CD19 molecule)
- CR1 (complement C3b/C4b receptor 1 (Knops blood group))
- CD86 (CD86 molecule)
- IGLC6 (immunoglobulin lambda constant 6)
- BTK (Bruton tyrosine kinase)
- FCGR2B (Fc gamma receptor IIb)
- ABCB4 (ATP binding cassette subfamily B member 4)
- TCF4 (transcription factor 4)
- IGHM (immunoglobulin heavy constant mu)
- LRRK2 (leucine rich repeat kinase 2)
- PNOC (prepronociceptin)
- IGHV5-78 (immunoglobulin heavy variable 5-78 (pseudogene))
- CD79B (CD79b molecule)
- TLR10 (toll like receptor 10)
- LRRC18 (leucine rich repeat containing 18)
- IGLV6-57 (immunoglobulin lambda variable 6-57)
- TLR7 (toll like receptor 7)
- MS4A1 (membrane spanning 4-domains A1)
- FCRL2 (Fc receptor like 2)
- BTN1A1 (butyrophilin subfamily 1 member A1)
- CLEC17A (C-type lectin domain containing 17A)
- NAPSB (napsin B aspartic peptidase (pseudogene))
- PAX5 (paired box 5)
- CNR1 (cannabinoid receptor 1)
- WDFY4 (WDFY family member 4)
- CD180 (CD180 molecule)
- IGKV1-39 (immunoglobulin kappa variable 1-39)
- ANGPTL1 (angiopoietin like 1)
- CR2 (complement C3d receptor 2)
- CD72 (CD72 molecule)
- HLA-DOB (major histocompatibility complex, class II, DO beta)
- IGKV1D-8 (immunoglobulin kappa variable 1D-8)
- IGLC1 (immunoglobulin lambda constant 1)
- IGKC (immunoglobulin kappa constant)
- IGHD (immunoglobulin heavy constant delta)
- HNRNPA1P70 (heterogeneous nuclear ribonucleoprotein A1 pseudogene 70)
- HHEX (hematopoietically expressed homeobox)
- IRF8 (interferon regulatory factor 8)
- NCF1C (neutrophil cytosolic factor 1C (pseudogene))
- AICDA (activation induced cytidine deaminase)
- RP11-34E5.4
- IGLJ2 (immunoglobulin lambda joining 2)
- STAP1 (signal transducing adaptor family member 1)
- CYBB (cytochrome b-245 beta chain)
- PLEKHG7 (pleckstrin homology and RhoGEF domain containing G7)
- IGLC2 (immunoglobulin lambda constant 2)
- WNT16 (Wnt family member 16)
- IRAG2 (inositol 1,4,5-triphosphate receptor associated 2)
- ZEB2 (zinc finger E-box binding homeobox 2)
- CD1C (CD1c molecule)
- PIK3CG (phosphatidylinositol-4,5-bisphosphate 3-kinase catalytic subunit gamma)
- RPL32P1 (ribosomal protein L32 pseudogene 1)
- RP11-404F10.6
- TREML2 (triggering receptor expressed on myeloid cells like 2)
- MPEG1 (macrophage expressed 1)
- MEF2C (myocyte enhancer factor 2C)
- IGKV5-2 (immunoglobulin kappa variable 5-2)
- GAPT (GRB2 binding adaptor protein, transmembrane)
- FCRL1 (Fc receptor like 1)
- ACTG1P22 (actin gamma 1 pseudogene 22)
- CCR6 (C-C motif chemokine receptor 6)
- HLA-DRA (major histocompatibility complex, class II, DR alpha)
- BTBD6P1 (BTB domain containing 6 pseudogene 1)
- TLR6 (toll like receptor 6)
- BCL11A (BCL11 transcription factor A)
- RP11-12A2.1
- KLHL14 (kelch like family member 14)
- PRKCB (protein kinase C beta)
- PLA2G2D (phospholipase A2 group IID)
- CLECL1 (C-type lectin like 1)
- FCRL4 (Fc receptor like 4)
- TNFRSF13C (TNF receptor superfamily member 13C)
- RP11-876N24.1
- IL7 (interleukin 7)
- ADAMDEC1 (ADAM like decysin 1)
- TNFRSF13B (TNF receptor superfamily member 13B)
- ADAM28 (ADAM metallopeptidase domain 28)
- RUBCNL (rubicon like autophagy enhancer)
- FCRLA (Fc receptor like A)
- LY86 (lymphocyte antigen 86)
- TCL1A (TCL1 family AKT coactivator A)
- FAM30C (family with sequence similarity 30 member C)
- SPIB (Spi-B transcription factor)
- TLR1 (toll like receptor 1)
- CD80 (CD80 molecule)
- IGLL5 (immunoglobulin lambda like polypeptide 5)
- VPREB3 (V-set pre-B cell surrogate light chain 3)
- CD40 (CD40 molecule)
- TBC1D27P (TBC1 domain family member 27, pseudogene)
- CD38 (CD38 molecule)
- PLEK (pleckstrin)
- CD22 (CD22 molecule)
- DNAJC5B (DnaJ heat shock protein family (Hsp40) member C5 beta)
- IGLC3 (immunoglobulin lambda constant 3 (Kern-Oz+ marker))
- FCER2 (Fc epsilon receptor II)
- EBF1 (EBF transcription factor 1)
- SERPINA9 (serpin family A member 9)
- CD79A (CD79a molecule)
- RP11-564A8.8
